ETHCHLORVYNOL
Homo sapiens, Harmonizome dataset DGIdb Drug Targets 2026

Link: https://dgidb.org/results?searchType=drug&searchTerms=ETHCHLORVYNOL
Set type: drug
Association: protein-drug associations by data aggregation and curation
Measurement: association by data aggregation

Genes (16):
GABRB2, GABRA1, GABRQ, GABRG1, GABRE, GABRD, GABRB3, GABRB1, GABRG2, GABRP, GABRG3, GABRA4, GABRA6, GABRA3, GABRA5, GABRA2
